Organism: Homo sapiens
Source: Enrichr library DSigDB
Set type: genes related to a drug: targets, kinase assay hits, perturbation signatures and literature links
Resource: http://tanlab.ucdenver.edu/DSigDB/DSigDBv1.0/

Genes (27):
MAPK1 SULT1A3 JUN HSD17B10 THRB ITGB3 THRA ALOX15 SRC CDKN1A SIRT1 GH1 SULT4A1 PTGS2 ALDH1A1 NCOR1 SULT1A1 DIO2 TTR MAPK3 TP53 DIO1 FOS PCNA NCOR2
CYP2C8 SERPINA7

Gene list: DL-Thyroxine CTD 00006892
